# Narcolepsy type 1

Organism: Homo sapiens
Source: DisGeNET, all sources
Class: Disease or Syndrome

Score 0.1 to 0.3 (1):
- HCRT (hypocretin neuropeptide precursor)

Score below 0.1, mostly text-mined (34):
HLA-DQB1, REM1, CSF2, LAMC2, GNAO1, HLA-DQB2, PSG5, CD69, CDK9, HCRTR2, HLA-C, HLA-DRB1, HLA-DRB4, HLA-DRB5, IFNG, IL2RA, ISG20, MAPT, NEFL, ABCB1, PTGDR, SELL, SNTA1, TRA, LAP,
TNFRSF18, FRS2, HRH3, TRAV3, TRIB2, ICOS, ANO1, ANO2, RBM45

UMLS: C4543926
